Organism: Homo sapiens
Source: Harmonizome dataset Pathway Commons Protein-Protein Interactions
Set type: interacting protein
Association: protein-protein associations from low-throughput or high-throughput protein-protein interaction data
Measurement: association by data aggregation

Genes (1110):
ABCF1 ABCF3 ABR ACAP2 ACIN1 ACOT11 ACTB ACTL6A ACTN4 ACTR1A ACTR2 ADAM10 ADNP ADRM1 AFG2A AFG2B AGK AHNAK AIDA AKAP8 AKT1S1 ANAPC1 ANAPC2 ANAPC7 ANKRD11
ANLN ANXA1 ANXA11 ANXA2 ANXA3 ANXA4 ANXA5 ANXA6 ANXA7 ANXA9 AP1B1 AP1G1 AP1M2 AP2A1 AP2B1 AP3B1 AP3D1 APBB1IP API5 APP AQR ARAP1 ARCN1 ARF1 ARF4
ARF5 ARFGEF2 ARFIP1 ARGLU1 ARHGAP35 ARHGAP8 ARHGEF1 ARHGEF10L ARHGEF2 ARID1A ARL1 ARL2 ARL6IP1 ARL8A ASAH1 ASPSCR1 ATG5 ATG7 ATM ATP6V0C ATP6V0D1 ATP6V1A ATP6V1B2 ATP6V1C1 ATP6V1C2
ATP6V1D ATP6V1E1 ATP6V1G1 ATP6V1H ATR ATRX AURKA AURKB BABAM1 BAZ1A BAZ1B BCAP29 BCAP31 BCAS2 BCCIP BCL7C BCLAF1 BET1 BID BIN1 BLM BLOC1S5 BLOC1S6 BRCA2 BRD2
BRD4 BRD7 BRD8 BRIX1 BTAF1 BUB1 BUB1B BUB3 BZW1 BZW2 CAB39 CACYBP CADPS2 CALR CAND1 CANX CAPG CAPZA1 CARD10 CASK CCDC50 CCNB1 CCND1 CCNT1 CCT2
CCT3 CCT4 CCT5 CCT6A CCT7 CCT8 CDC16 CDC20 CDC23 CDC27 CDC42 CDC42BPB CDC5L CDC73 CDIPT CDK1 CDK12 CDK3 CDK4 CDK5 CDK9 CDKN2AIP CENPV CEP170 CFL1
CHD1L CHD3 CHD4 CHD7 CHD8 CHEK1 CHERP CHMP1A CHMP1B CHMP2A CHMP5 CHP1 CISD2 CKAP5 CLASP1 CLINT1 CLP1 CLTA CLTC CNN2 CNOT1 CNOT10 CNOT12 CNOT3 CNPY3
COG3 COG4 COMMD3 COPA COPB1 COPB2 COPE COPG1 COPG2 COPS3 COPS5 COPS6 COPZ1 CPNE1 CPNE3 CPSF1 CPSF2 CPSF3 CPSF4 CPSF7 CSE1L CSK CSNK1A1 CSNK2A2 CSTF3
CTNNA1 CTNNB1 CTNND1 CTTN CUL1 CWC15 DCTN1 DCTN2 DCTN3 DDB1 DDX1 DDX17 DDX19A DDX19B DDX21 DDX23 DDX39A DDX39B DDX3X DDX41 DDX42 DDX46 DDX47 DDX5 DDX6
DEPDC7 DGKK DGKQ DHX15 DHX8 DHX9 DIAPH1 DIAPH3 DIDO1 DMAP1 DNAJA1 DNAJC13 DNM1L DNM2 DNMBP DNMT3B DNPEP DOCK1 DOCK2 DOCK5 DOCK6 DOCK8 DPF2 DRG1 DSP
DST DTYMK DUSP3 DYNC1H1 DYNC1I2 DYNC1LI1 DYNC1LI2 EBNA1BP2 ECSIT ECT2 EDC4 EED EEF1A1 EEFSEC EFTUD2 EHD1 EHD4 EHMT1 EIF2B1 EIF2B2 EIF2B3 EIF2B4 EIF2B5 EIF2D EIF2S1
EIF2S2 EIF2S3 EIF3B EIF3E EIF3G EIF3H EIF3I EIF3L EIF4A1 EIF4A2 EIF4A3 EIF4G2 EIF5B ELAVL1 ELF2 ELMO3 ELP1 ENAH EPB41L2 EPB41L3 EPHA2 EPPK1 EPS8 EPS8L2 EPS8L3
ERAL1 ERCC1 ERCC6L ERGIC1 ERGIC3 ERLIN1 ERLIN2 ETF1 ETV6 EWSR1 EXOC1 EXOC2 EXOC3 EXOC4 EXOC5 EXOC6 EXOC7 EXOC8 EXOSC10 EXOSC6 FAF1 FANCD2 FANCI FASN FEN1
FERMT1 FGD4 FHOD1 FIP1L1 FLNB FLOT1 FNBP1L FRMPD3 FUBP1 FUS FYTTD1 G3BP2 GAA GAPDH GATAD2A GATAD2B GBF1 GCN1 GDI2 GEMIN4 GEMIN6 GIGYF2 GLYR1 GMPS GNA11
GNA14 GNAI1 GNAI2 GNAI3 GNAS GNB1 GNB3 GOLGB1 GOLIM4 GOLPH3 GOPC GOSR1 GOSR2 GPRC5A GPS2 GRB2 GRIPAP1 GSDME GSK3B GSPT1 GTF2I GTF3C1 GTF3C2 GTF3C3 GTF3C4
GTF3C5 GTPBP1 GTPBP4 GULP1 HAUS7 HBS1L HCFC1 HDAC1 HDAC2 HDLBP HELLS HGS HIC2 HIP1R HIRA HLA-C HLA-DPA1 HLA-DPB1 HLA-DQA1 HLA-DQA2 HLA-DQB1 HLA-DQB2 HLA-DRA HLA-DRB1 HLA-DRB3
HLA-DRB4 HLA-DRB5 HLTF HMG20B HNRNPA0 HNRNPA1 HNRNPA2B1 HNRNPA3 HNRNPAB HNRNPC HNRNPD HNRNPF HNRNPH1 HNRNPK HNRNPM HNRNPR HNRNPU HOOK1 HSP90AA1 HSP90AB1 HSP90B1 HSPA12A HSPA1B HSPA5 HSPA6
HSPA8 HSPB1 HSPD1 HTATSF1 HTT HUWE1 IK ILF2 ILF3 ILK ILKAP INTS1 INTS12 INTS13 INTS3 INTS6 INTS8 IPCEF1 IPO5 IPO7 IPO9 IQGAP1 IQGAP2 IQGAP3 IST1
ITPK1 JAK1 KANSL1 KDM1A KHDRBS1 KIF11 KIF1A KIF20B KIF21A KIF27 KIF2A KIF2C KIF5B KIFBP KIFC1 KLC1 KLC2 KLC4 KMT2D KNL1 KPNA1 KPNA2 KPNB1 KTI12 LAMP1
LAS1L LDLRAP1 LENG9 LGMN LGR5 LIMS1 LIN7C LMNA LMO7 LRCH4 LRP10 LRRC1 LRRC40 LRRC47 LRWD1 LUC7L2 MACF1 MAD1L1 MAD2L1 MAGED2 MAGEE2 MAP2K2 MAP2K3 MAP2K4 MAP2K7
MAP7 MAPK1 MAPK14 MAPK3 MAPK7 MAPK8 MAPK8IP3 MAPKAPK3 MAPRE1 MARK2 MATR3 MBD3 MCM2 MDN1 MED12 MED12L MED16 MED4 MELK METTL13 MLH1 MLKL MMS19 MORF4L1 MORF4L2
MOSPD2 MPP2 MRE11 MSH2 MSH6 MTA2 MTA3 MTOR MTREX MVP MYBBP1A MYH9 MYO15B MYO7B MYOF NACC1 NAPG NAT10 NBN NCAPD2 NCAPG NCAPH NCOR1 NCOR2 NDC80
NELFB NELFCD NF1 NFIC NFKB2 NIBAN2 NIPBL NOLC1 NONO NPM1 NR2C2 NR2F2 NR2F6 NRAS NRBP1 NRF1 NRG1 NSF NSMCE3 NSUN5 NUCLEOLIN NUDC NUDT21 NUF2 NUP107
NUP153 NUP155 NUP37 NUP50 NUP93 OLA1 ORC2 ORC3 OSBP OSBPL10 OXSR1 PABPC1 PABPN1 PAK1 PAK4 PARP1 PARP4 PARVA PARVB PAXIP1 PBRM1 PCBP1 PCBP2 PCF11 PCNT
PDCD4 PDCD6 PDCD6IP PDLIM7 PDS5A PDS5B PELO PELP1 PFKM PFKP PGAM5 PHB1 PHB2 PHGDH PICALM PIK3C2B PIK3R1 PIK3R4 PIN1 PITPNA PITPNB PKN2 PKP3 PLA2G4A PLA2G4B
PLEC PLEK2 PLEKHA2 PLEKHA5 PLEKHA7 PLEKHF2 PLEKHG3 PLEKHH1 PLIN3 PLK1 PLRG1 PLS1 PNN POGZ POLD1 POLE POLR1C POLR2A POLR2E POLR3D POLR3E PPFIA1 PPM1A PPM1D PPP1CA
PPP1CB PPP1R7 PPP1R9B PPP2CA PPP2R1A PPP2R1B PPP4R3A PPP5C PRAF2 PRC1 PRCC PRKAB1 PRKAG1 PRKAR2A PRKCD PRKDC PRP4K PRPF19 PRPF3 PRPF40A PRPF6 PRPF8 PSEN1 PSMC1 PSMC2
PSMC3 PSMC4 PSMC5 PSMC6 PSMD1 PSMD11 PSMD12 PSMD13 PSMD2 PSMD3 PSTPIP2 PTBP1 PTBP2 PTBP3 PTK2 PTP4A1 PTPN1 PUF60 PUM1 PUM2 PURA PWP1 RAB10 RAB11B RAB13
RAB14 RAB17 RAB18 RAB19 RAB1A RAB21 RAB23 RAB2A RAB33B RAB35 RAB3GAP1 RAB43 RAB5A RAB5B RAB5C RAB6A RAB7A RAB8A RAB9A RABAC1 RABEP1 RABL3 RABL6 RAC1 RACGAP1
RACK1 RAD18 RAD21 RAD50 RAE1 RALA RALB RALY RAN RANBP1 RANBP17 RANBP2 RANGAP1 RAP1A RAP1GDS1 RAP2B RAPGEF4 RASL11A RAVER1 RBBP4 RBBP5 RBBP7 RBM10 RBM14 RBM15
RBM17 RBM39 RBM4 RBM45 RBM7 RBMX RBX1 RCOR1 RFC2 RFC3 RFC4 RFC5 RFX1 RFX5 RHEB RHOA RHOT1 RHOT2 RIF1 RIMS1 RING1 RINT1 RIOK1 RMND1 RNF130
RNF17 RNF2 RNF32-DT ROCK2 RPL12 RPL13 RPL19 RPL22 RPL23A RPL24 RPL3 RPL31 RPL36 RPL4 RPL7A RPL8 RPLP0 RPS13 RPS14 RPS18 RPS19 RPS25 RPS3 RPS6KA4 RPS6KA5
RPS6KB2 RRAS2 RSF1 RSU1 RTCB RTN3 RUVBL1 RUVBL2 RXRB SACM1L SAR1A SART1 SCAF8 SCAMP1 SCAMP2 SCAMP3 SCARB2 SCFD1 SCFD2 SCP2 SCRIB SCYL2 SDF4 SEC22B SEC23A
SEC23B SEC24C SEC31A SEC31B SEC61A1 SEC61B SEH1L SEL1L SENP3 SEPTIN10 SEPTIN11 SEPTIN14 SEPTIN2 SEPTIN7 SEPTIN8 SEPTIN9 SETX SF3A1 SF3A2 SF3A3 SF3B1 SF3B2 SF3B3 SF3B4 SFI1
SFPQ SFT2D3 SGK3 SHB SHC1 SHOC2 SHROOM3 SIGMAR1 SIN3A SIRT7 SKP1 SLC25A33 SLC30A9 SMAD2 SMAD4 SMARCA2 SMARCA5 SMARCAD1 SMARCB1 SMARCC1 SMARCC2 SMARCD1 SMARCE1 SMC1A SMC2
SMC3 SMC4 SMCHD1 SMN2 SNAP23 SNAPC4 SND1 SNF8 SNPH SNRNP200 SNRNP40 SNRNP70 SNRPA SNRPA1 SNRPB2 SNRPD1 SNRPD3 SNRPE SNUPN SNW1 SNX1 SNX12 SNX13 SNX14 SNX2
SNX3 SNX4 SNX5 SPECC1L SPEN SPTAN1 SPTBN1 SQSTM1 SREK1 SRP19 SRP54 SRP68 SRP72 SRRM1 SRRM2 SRSF1 SRSF11 SRSF2 SRSF3 SRSF4 SRSF5 SRSF6 SRSF7 SSUH2 STAB1
STAG1 STAG2 STAM STAMBPL1 STARD10 STARD5 STAT1 STAT3 STEAP3 STK24 STOML2 STX12 STX16 STX17 STX18 STX3 STX4 STX5 STXBP2 STXBP3 SUGT1 SUMO1 SUMO2 SUMO3 SUPT16H
SUPV3L1 SWAP70 SYK SYMPK SYNCRIP SYNE2 SYNJ2BP TAF12 TAF15 TAF5L TAF9 TAGLN2 TANC2 TAOK1 TAP1 TAP2 TARDBP TBC1D4 TBL1XR1 TCP1 TEC TFRC THAP1 THOC1 THOC2
THRAP3 TIAL1 TJP1 TJP2 TLN1 TLN2 TM9SF1 TMED10 TMOD3 TMPO TNFAIP2 TNFAIP8 TNPO1 TOM1 TOX4 TP53BP2 TPR TPX2 TRAP1 TRAPPC3 TRAPPC4 TRIM21 TRIM24 TRIM28 TRIP12
TRIP13 TRMT1L TRRAP TRUB1 TSG101 TTF2 TTK TUBA1C TUBA3E TUBA4A TUBB TUBB1 TUBB3 TUBB4B TUBG1 TUBGCP2 TUBGCP3 TUBGCP4 TUFM TWF1 TXLNA TXLNG U2AF1 U2AF2 U2SURP
UBA5 UBC UBE2M UBE2N UBE2Q1 UBE2S UBL4A UBN1 UCHL3 UCHL5 UHRF1 ULK3 UMPS UNC45A UNC93B1 UPF1 UPF2 URGCP USE1 USH1C USO1 USP10 USP24 USP39 USP48
USP8 USP9X VAC14 VAMP3 VAMP7 VAMP8 VAPA VAPB VASP VAV2 VIM VIPAS39 VPS16 VPS18 VPS25 VPS26A VPS28 VPS29 VPS33A VPS33B VPS35 VPS36 VPS37B VPS4A VPS4B
VPS51 VRK1 VTA1 VTI1A WAPL WASF2 WASHC2A WASL WDR18 WDR33 WDR5 WIZ WRNIP1 XPO4 XPO5 XPO6 XPO7 XPOT XRCC6 XRN2 YBX3 YEATS4 YLPM1 YTHDC2 YWHAE
YY1 ZBTB7C ZC3HC1 ZFPL1 ZFYVE1 ZNF326 ZNF638 ZW10 ZWILCH ZWINT

Set: KIF4A
kinesin family member 4A. This gene encodes a member of the kinesin 4 subfamily of kinesin related proteins. The encoded protein is an ATP dependent microtubule-based motor protein that is involved in the intracellular transport of membranous organelles. This protein also associates with condensed chromosome arms and may be involved in maintaining chromosome integrity during mitosis. This protein may also be involved in the organization of the central spindle prior to cytokinesis. A pseudogene of this gene is found on chromosome X.[provided by RefSeq, Mar 2010] (NCBI Entrez Gene Database, 24137)
Link: http://www.ncbi.nlm.nih.gov/gene/24137
